Disease: spermatogenic failure 88
Species: Homo sapiens
Database: Alliance of Genome Resources disease annotations
Description: A spermatogenic failure characterized by nonobstructive azoospermia due to prepachytene meiotic arrest of sperm that has material basis in homozygous or compound heterozygous mutation in the KASH5 gene on chromosome 19q13.33.
Identifier: DOID:0070587
Synonyms: SPGF88
Parent terms: is a autosomal recessive disease; is a spermatogenic failure
Evidence codes: IAGP association of genotype and phenotype

Associated genes (1):
- KASH5 (KASH domain containing 5): implicated, IAGP
